# MEF2A K562 hg19

Organism: Homo sapiens
Source: Enrichr library ENCODE TF ChIP-seq 2015
Set type: target genes near binding peaks of a transcription factor in ChIP experiments
Resource: http://genome.ucsc.edu/ENCODE/downloads.html

Genes (316):
ACADM, ADARB1, ADCK5, ADGRD1, ADH5, ALOX12, ANKRD30BL, ANKRD34A, ANKRD40, APAF1, APOBEC3B, ARHGEF12, ARL15, ARMCX6, ART1, ATL2, ATP6V0CP3, ATP8B2, BAD, BAX, BCL9L, BMPR1A, C10orf71, C12orf57, C2orf81,
CAB39, CACTIN-AS1, CALHM5, CAND2, CARHSP1, CCDC59, CCNL1, CELA3B, CHAF1A, CILP, CKB, CLDN12, CNOT10, CRTAP, CTSA, DDN, DEPP1, DIRAS1, DLEU2, DMTF1, DNAJB2, DNAJB4, DSTYK, DUSP13B, DUSP16,
DUSP8, DYRK1A, DYRK1B, ECPAS, EEA1, EGR1, ERCC6L2, ERCC6L2-AS1, ERRFI1, EXOC3L4, FAM184A, FBXO22, FCRLA, FH, FKBP8, FLJ40852, FLJ44511, FSD2, GADD45A, GNPTG, GP1BB, GPR137, GTPBP2, H1-4, H2AC13,
H2AC14, H2AC15, H2AC20, H2AC21, H2AC4, H2AC6, H2BC13, H2BC14, H2BC15, H2BC21, H2BC4, H2BC5, H3C10, H3C2, H4C4, H4C5, HBD, HDAC5, HEATR5A, HEXA, HEXA-AS1, HMGA1, HNRNPUL1, HSP90AB1, HSPB1,
HUS1B, IDH2, IER2, IKBIP, IL23A, INTS14, IRF6, JPX, JUN, KIF9, KLF11, KLF6, KLF7, KLHDC8B, KLHL18, KLHL24, KLHL30, KLHL40, KMT2E, KMT2E-AS1, LAPTM4B, LHX3, LIG3, LIN28A, LINC00273,
LINC00339, LINC02913, LOC100129794, LOC100131060, LOC100131208, LOC100507053, LOC100507346, LOC145783, LOC157273, LOC284801, LOC286367, LOC338651, LOC401397, LOC642236, LOC647323, LOC729013, LYPLA2, LZTS2, MAD2L1BP, MAFA, MALAT1, MAP1LC3B2, MDH2, MED18, MEF2A,
METAP1, METTL25, MFGE8, MIR1284, MIR1286, MIR142, MIR148B, MIR3190, MIR3191, MIR3648-1, MIR3684, MIR3687, MIR4492, MIR4638, MIR4766, MIR548H2, MIR663A, MRAS, MRPL39, MRPS30, MYBPHL, MYL3, MYLK3, MYO18B, NAV1,
NEAT1, NEURL2, NFE2L2, NFX1, NPAS4, NR4A2, NR4A3, NTAN1, NUP88, OFD1, OR52A1, ORMDL3, OXR1, PARP1, PCNP, PDGFB, PHF21A, PHTF2, PIAS1, PICALM, PLA2G12A, PLEC, PLEKHG4, POLDIP3, POLR2M,
POLR3GL, PPBPP2, PPP1R15A, PRDX1, PRECSIT, PRELID3A, PTH2, PTMS, PYY2, RAD51AP2, RAPGEF6, RASGRP2, RCC1, RCOR2, RCSD1, RFX1, RHEB, RHOB, RNF146, RNU11, RNU12, RNU4ATAC, RPAIN, RPL11, RPLP1,
RRP12, SAMD8, SDE2, SELENOW, SEMA4B, SEPT5-GP1BB, SGCA, SH3GL1, SHLD1, SLC20A2, SLC25A15, SLC25A21, SLC25A23, SLC2A4, SLC35G2, SLC39A13, SLC39A14, SLC41A1, SLC9A1, SMCO1, SMG5, SNAI3, SNAP25, SNHG3, SNORA70,
SP2, SPAG5, SPAG5-AS1, SPATA2, SPHK1, SPINK4, SPRED2, SPRY2, SSBP1, SSR4P1, STAR, STK11, STX10, STX16, STX16-NPEPL1, STYXL1, SUPT4H1, SV2A, SYNPO2L, SYT11, TARS2, TAS2R13, TBL1X, TBXA2R, TCF12,
TFAM, THSD1P1, TLR5, TMED1, TMEM14B, TMEM259, TMEM60, TMEM72, TMEM79, TMOD1, TNNI3, TOB2, TOMM40L, TPST2, TRAF6, TRAPPC2, TRIM41, TSPAN1, TSPOAP1, TSR3, TTC9B, TUBA1B, UQCC6, USP6NL, VPS33A,
VPS45, VPS51, VTRNA1-2, VWDE, WDR74, WEE1, XK, YWHAH, YWHAH-AS1, ZBED5, ZC3H4, ZFAND5, ZNF436, ZNF436-AS1, ZNF451, ZNF503-AS1
